Gene set: tyr
Species: Homo sapiens
Database: Harmonizome dataset Phosphosite Textmining Biological Term Annotations
Description: tyrosinase. The enzyme encoded by this gene catalyzes the first 2 steps, and at least 1 subsequent step, in the conversion of tyrosine to melanin. The enzyme has both tyrosine hydroxylase and dopa oxidase catalytic activities, and requires copper for function. Mutations in this gene result in oculocutaneous albinism, and nonpathologic polymorphisms result in skin pigmentation variation. The human genome contains a pseudogene similar to the 3' half of this gene. [provided by RefSeq, Oct 2008] (NCBI Entrez Gene Database, 7299)
Set type: biological term
Association: protein-biological term associations by occurrence of biological term in abstracts of publications describing phosphosite on protein
Measurement: association by text-mining

Genes (130):
SYNJ2, DAB1, USF1, PIK3R2, CSF2RB, ALDOA, PDGFRB, GSK3A, CDKN1B, FLT3, LAT2, MAPK3, AKT1, MAP2K2, KRT8, EGFR, STAT1, GRB7, CSF1R, ERBB2, PRKACA, EPOR, ZAP70, JUP, CAV1,
STAT3, PHB1, WEE2, POLR1G, GNA11, CHEK1, FLNA, JUN, SORBS1, LAT, NFKBIA, MAPK1, IL7R, ATF2, H2AX, IRS1, PFN1, NTRK1, PAK1, LCK, SYK, ALDOB, PLSCR1, ARHGAP35, HNF4A,
EPS15, INSR, G3BP1, PCNA, LRP1, FOXO4, PRKCD, MAPK14, HSF1, PGAM1, KIT, AKT2, ARMC10, HCLS1, IKBKB, CDK1, PDGFRA, SHC1, DYRK3, EFNB2, LEPR, MPL, PLCG1, STAT5A, PXN,
CD6, CREB1, ITGB3, GSK3B, ROR2, MET, CTTN, RACK1, RAF1, PTK6, TP53, GAB1, ELMO1, SNCA, RAPGEF1, STAT5B, PELP1, GHR, SLC4A1, PPP2CA, OPRM1, MAPK8, ITGB1, PYGB, ANXA2,
OCLN, MMP14, IL13RA1, PECAM1, MAP2K5, NSF, CDCP1, ATP4A, FLT1, YES1, CFTR, ACTN1, PTK2, FOS, JAK2, PTPN1, NBN, CSF3R, CTNNA1, ATM, GRIN2A, MAP2K1, CTNNB1, LRP6, RIPK2,
CEACAM1, H3C1, SRC, CXCR4, ERBB3
